PMC3249400__F1
Homo sapiens, Harmonizome dataset PFOCR Pathway Figure Associations 2024

AMP-activated protein kinase (AMPK) signaling pathway coordinates cell growth, autophagy, & metabolism (Pathway Figure Optical Character Recognition, )

Study: PMC3249400
Link: https://pfocr.wikipathways.org/figures/PMC3249400__F1.html
Set type: pathway
Association: protein-pathway associations extracted from figures in published literature
Measurement: association by literature curation

Genes (16):
FOXO3, HDAC5, CRTC2, HDAC4, HDAC7, GYS1, IRS1, TBC1D1, GBF1, ULK1, CAMKK2, KLC2, PLD1, CRY1, TSC2, PFKFB3
